Transcription factor: NKX3-1 (NK3 homeobox 1)
Species: Homo sapiens
Database: ChEA3 tissue library, adipose
Content: genes co-expressed with the factor in samples of this tissue

Co-expressed genes (300):
CTB-60B18.10 EPHX4 Z69890.1 ABC13-47656900H15.1 TNRC18P3 AP000357.4 TAGLN2P1 PTGES3P3 UNC93B3 RP11-109N23.5 AANAT MTRF1LP2 RP4-673D20.6 HTATSF1P1 RP11-603J24.7 HMGN1P30 KRTAP5-4 UBE2V1P9 CH507-42P11.1 RP11-375N9.2 PRAMEF17 DNAJC19P1 STK33P1 OR4F6 RP5-928E24.4
OR7E21P THRAP3P1 MDGA2 YBX2P1 MKI67P1 PHF5AP1 OR7E148P RP11-159K7.1 RP11-349G13.3 RP11-525E9.1 SEC63P2 CBX1P2 SLC35G3 RP3-455H14.1 OR7E55P RP11-179A10.2 EEF1A1P31 TBC1D3JP CCNL2P1 NEUROD1 TUBBP2 RP3-347M6.2 MIP TPI1P1 RPS4XP13
RPL7P10 RP11-451G4.2 IL1RAPL1 RP11-356C4.6 RPL6P2 BRD7P1 SLC13A1 C10orf67 AC140076.1 USP27X AC009948.7 MEIOSIN AC008686.1 RP11-548H18.2 RPS13P2 RP11-423E7.1 RP11-567O18.1 EEF1A1P33 SERBP1P5 CENPUP2 NIFKP4 RP11-694O4.1 UBTFL11 RPS7P1 ABC7-42418200C9.1
WI2-89927D4.1 CYP51A1P2 NOL4 LRRC19 RP11-47F1.1 RBMXP4 RP11-72K17.1 RP11-680E19.1 GBA3 FTOP1 AOC1 CRB1 NLGN3 DAW1 AC138517.6 RP11-571F15.3 NRBF2P5 SMIM18 PSMC1P2 AC005752.10 KB-1980E6.2 CTD-2017C7.3 TAS2R3 OTUD4P1 POU2F3
TUBBP1 FTH1P11 STPG2 TMEM121B RP1-179N16.3 RP11-234A1.1 CFAP107 TPT1P4 RP11-101E3.5 ZNF285 FAM74A4 AKNAD1 LPAR3 NUCLEOLINP1 RP11-820K3.2 NFE2L3P1 PEAK3 RP1-34L19.1 GP1BA KRT18P5 AP004289.2 BIRC7 CTD-2521M24.13 GJA1P1 RP11-484L7.1
NR6A1 PRKCZ AC083899.1 TNFSF15 RBFOX3 EEF1A1P25 FTH1P7 OPRK1 RBM22P2 ALG1L1P CA14 KCTD9P1 ZNF786 TTC39C RPL7P21 AC074141.3 MTCO3P11 ATP8A2 ATP2C2 PLD5 ADD2 AC004076.9 BCORP1 LIN52 AICDA
MARVELD2 HMGN2P3 HNF4A COL19A1 DPP6 TNIP3 CTD-2370N5.3 ARHGAP44 MIA2 TATDN2P3 SYCP3 SERPIND1 SERAC1 MIX23 RP11-542C16.2 TAT EFR3B SLC18A1 SLC25A48 RNASEH2B CD3G CACNA1A MKRN9P RP1-296G17.3 WBP2NL
SULT1A1 STAG2 AGAP14P FGF8 CDKL1 DSTNP1 LCA5L HDAC1P2 ZNF492 B3GALT1 PPIL6 DYNLT2 BEND2 SLC60A2P1 RP11-15G8.1 RPL7P9 TMEM239 LANCL3 AGBL2 GDAP1L1 C17orf67 MMACHC XKR4 CYCSP35 PSMC1P10
BTBD9 CCR4 PPM1N STK31 SLC26A4 BTNL8 SUCLG2P4 CFAP157 SAMD12 DPF3 ELAVL3 GPATCH2 SLC30A7 AL031664.1 CLC KCNJ3 KCTD4 GBP1P1 HSPA1B ZNF280B LRRC37A EMX2 DCLRE1C SHISA2 LTB4R
SLX4IP FAM186B CELF5 MIR1915HG B3GAT2 RNF39 DLGAP1 SCUBE1 MS4A2 RPGRIP1 B4GALT1 AC012454.4 DCUN1D3 ARGFXP1 RP11-354K4.1 VRK3 PPIAL4G WIPF3 RP11-756P10.3 CTD-2062F14.2 BPNT1 BCDIN3D MYO15A MYO3B CDKL4
RP11-44F14.1 MAFF ETFBKMT FGF18 PGBD4 TPH1 CCNB3P1 WNT3 FBXO21 SH3TC2 MIR9-1HG RSRC1 PABPC1L2A MTHFD2P1 STRIP2 SHROOM1 TIMM50 PCDHA13 ZNF333 INTS6 C16orf54 ADNP AC091493.1 NDE1 DR1
MIMS1 PTGES3P1 RP11-43P5.1 MYH7B DPY19L2P3 SDC3 ZNF546 TRIM63 ZNF652 KCNMB4 RP11-38O23.4 AUNIP CDC42SE1 TRIM72 DDX11L9 ZNF688 ALG14 GPR85 ADRB1 PPIE SRGAP2B RP11-553P9.1 ZNF625 TBC1D7 CD47
